Organism: Homo sapiens
Source: Enrichr library BioPlex 2017
Set type: proteins that physically interact with the named protein or belong to its complex
Resource: http://bioplex.hms.harvard.edu/

Genes (67):
- ADAMTS2 (ADAM metallopeptidase with thrombospondin type 1 motif 2)
- ADCK1 (aarF domain containing kinase 1)
- AP3M2 (adaptor related protein complex 3 subunit mu 2)
- AP5Z1 (adaptor related protein complex 5 subunit zeta 1)
- APAF1 (apoptotic peptidase activating factor 1)
- ASPHD2 (aspartate beta-hydroxylase domain containing 2)
- BORA (BORA aurora kinase A activator)
- BRIP1 (BRCA1 interacting DNA helicase 1)
- CTR9 (CTR9 component of Paf1/RNA polymerase II complex)
- DENND4A (DENN domain containing 4A)
- DIPK1A (divergent protein kinase domain 1A)
- DPYSL4 (dihydropyrimidinase like 4)
- ECD (ecdysoneless cell cycle regulator)
- EDEM2 (ER degradation enhancing alpha-mannosidase like protein 2)
- ELP6 (elongator acetyltransferase complex subunit 6)
- ERN1 (endoplasmic reticulum to nucleus signaling 1)
- ESPL1 (extra spindle pole bodies like 1, separase)
- FBN2 (fibrillin 2)
- FBXL18 (F-box and leucine rich repeat protein 18)
- GALNS (galactosamine (N-acetyl)-6-sulfatase)
- GALNT12 (polypeptide N-acetylgalactosaminyltransferase 12)
- GASK1A (golgi associated kinase 1A)
- GDF11 (growth differentiation factor 11)
- GNPAT (glyceronephosphate O-acyltransferase)
- GREB1L (GREB1 like retinoic acid receptor coactivator)
- JMJD4 (jumonji domain containing 4)
- KIF18A (kinesin family member 18A)
- KIF1A (kinesin family member 1A)
- LETM1 (leucine zipper and EF-hand containing transmembrane protein 1)
- LMLN (leishmanolysin like peptidase)
- LRFN3 (leucine rich repeat and fibronectin type III domain containing 3)
- LRWD1 (leucine rich repeats and WD repeat domain containing 1)
- LSS (lanosterol synthase)
- ME1 (malic enzyme 1)
- MICA (MHC class I polypeptide-related sequence A)
- N4BP2L2 (NEDD4 binding protein 2 like 2)
- NAGLU (N-acetyl-alpha-glucosaminidase)
- NBR1 (NBR1 autophagy cargo receptor)
- NPRL3 (NPR3 like, GATOR1 complex subunit)
- NPTX1 (neuronal pentraxin 1)
- NPTX2 (neuronal pentraxin 2)
- OAF (out at first homolog)
- OBSCN (obscurin, cytoskeletal calmodulin and titin-interacting RhoGEF)
- PANK4 (pantothenate kinase 4 (inactive))
- PCSK5 (proprotein convertase subtilisin/kexin type 5)
- POFUT4 (protein O-fucosyltransferase 4)
- POGLUT1 (protein O-glucosyltransferase 1)
- POLE (DNA polymerase epsilon, catalytic subunit)
- PPT2 (palmitoyl-protein thioesterase 2)
- PRMT6 (protein arginine methyltransferase 6)
- PRR14 (proline rich 14)
- SEC23IP (SEC23 interacting protein)
- SMG8 (SMG8 nonsense mediated mRNA decay factor)
- STIL (STIL centriolar assembly protein)
- TDP2 (tyrosyl-DNA phosphodiesterase 2)
- TOR3A (torsin family 3 member A)
- TRMT44 (tRNA methyltransferase 44 homolog)
- TROAP (trophinin associated protein)
- TSPAN6 (tetraspanin 6)
- TUBA4A (tubulin alpha 4a)
- USP34 (ubiquitin specific peptidase 34)
- VPS13B (vacuolar protein sorting 13 homolog B)
- VPS16 (VPS16 core subunit of CORVET and HOPS complexes)
- VPS18 (VPS18 core subunit of CORVET and HOPS complexes)
- WRAP53 (WD repeat containing antisense to TP53)
- XYLT2 (xylosyltransferase 2)
- ZNG1C (Zn regulated GTPase metalloprotein activator 1C)

Gene set: LYPD4
